# Golgi ribbon formation

Organism: Mus musculus
Source: Gene Ontology annotations
Aspect: biological process
Evidence codes: IBA biological aspect of ancestor; IEA electronic annotation; IGI genetic interaction; IMP mutant phenotype; ISO sequence orthology; ISS sequence or structural similarity

The formation of a continuous ribbon of interconnected Golgi stacks of flat cisternae.

Genes annotated directly (11):
- Golga2 (golgin A2): involved in, ISS; ISO
- Gorasp1 (golgi reassembly stacking protein 1): involved in, IGI with Gorasp2 PMID:32573693; IEA; ISO
- Myo18a (myosin XVIIIA): involved in, ISO
- Prmt5 (protein arginine N-methyltransferase 5): involved in, ISS; ISO
- Trip11 (thyroid hormone receptor interactor 11): involved in, IEA; ISO
- Optn (optineurin): involved in, ISS; IBA; IEA; ISO
- Fhdc1 (FH2 domain containing 1): involved in, IMP PMID:26564798; IEA; ISO
- Vamp4 (vesicle-associated membrane protein 4): involved in, IEA
- Gcc2 (GRIP and coiled-coil domain containing 2): involved in, ISS; IEA; ISO
- Golph3 (golgi phosphoprotein 3): involved in, IEA; ISO
- Tmed5 (transmembrane p24 trafficking protein 5): involved in, ISS; IBA; IEA; ISO

Identifier: GO:0090161
Parent terms: is a Golgi organization
Child terms with annotated genes: asymmetric Golgi ribbon formation (2)
